DU145-DIGE-CIAc12only
Homo sapiens, Enrichr library Enrichr Users Contributed Lists 2020

Set type: gene lists contributed by users
Resource: https://maayanlab.cloud/Enrichr

Genes (30):
BCL2L1, BLM, CLIC3, COL1A1, CYB5A, DNAJB6, EIF2AK4, EVPL, FUCA2, GPAA1, IRF2BP1, KRT83, LOXL2, LRBA, NDUFA12, NDUFA2, OTUD7B, PAM, PKN2, PPFIBP1, PPM1F, PUS1, QTRT1, RDH14, SCARB1,
TIMM23, TIMM23B, TMEM258, TRMT5, YME1L1
